Organism: Nakaseomyces glabratus CBS 138
Source: Gene Ontology annotations
Aspect: biological process
Evidence codes: IEA electronic annotation

Genes annotated directly: acts upstream of or within, IEA (6):
CAGL0G10021g, CAGL0F08151g, CAGL0A03630g, CAGL0J09878g, CAGL0A00803g, CAGL0A02695g

GO term: transcription initiation at RNA polymerase III promoter
A transcription initiation process that takes place at a RNA polymerase III gene promoter. Transfer RNAs (tRNA) genes, as well as some other non-coding RNAs, are transcribed by RNA polymerase III.
Identifier: GO:0006384
Synonyms: transcription initiation from Pol III promoter; transcription initiation from RNA polymerase III promoter
Parent terms: is a DNA-templated transcription initiation; part of transcription by RNA polymerase III
